Organism: Homo sapiens
Source: DSigDB
Evidence: kinase inhibitor profiling, LINCS panel

Targets (28):
- TIE1 (tyrosine kinase with immunoglobulin like and EGF like domains 1): 11.0% of control activity at 10uM
- LCK (LCK proto-oncogene, Src family tyrosine kinase): 6.2% of control activity at 10uM
- AXL (AXL receptor tyrosine kinase): 4.0% of control activity at 10uM
- MAP3K4 (mitogen-activated protein kinase kinase kinase 4): 12.0% of control activity at 10uM
- ALK (ALK receptor tyrosine kinase): 4.6% of control activity at 10uM
- SRC (SRC proto-oncogene, non-receptor tyrosine kinase): 1.2% of control activity at 10uM
- MUSK (muscle associated receptor tyrosine kinase): 0.2% of control activity at 10uM
- FER (FER tyrosine kinase): 15.0% of control activity at 10uM
- ITK (IL2 inducible T cell kinase): 0.3% of control activity at 10uM
- FLT3 (fms related receptor tyrosine kinase 3): 14.0% of control activity at 10uM
- DCLK3 (doublecortin like kinase 3): 4.2% of control activity at 10uM
- EPHA6 (EPH receptor A6): 11.0% of control activity at 10uM
- INSR (insulin receptor): 5.1% of control activity at 10uM
- CDK7 (cyclin dependent kinase 7): 1.4% of control activity at 10uM
- YES1 (YES proto-oncogene 1, Src family tyrosine kinase): 12.0% of control activity at 10uM
- STK10 (serine/threonine kinase 10): 13.0% of control activity at 10uM
- CLK1 (CDC like kinase 1): 4.9% of control activity at 10uM
- MERTK (MER proto-oncogene, tyrosine kinase): 3.2% of control activity at 10uM
- STK38L (serine/threonine kinase 38 like): 7.0% of control activity at 10uM
- IGF1R (insulin like growth factor 1 receptor): 4.1% of control activity at 10uM
- BTK (Bruton tyrosine kinase): 2.6% of control activity at 10uM
- WEE2 (WEE2 oocyte meiosis inhibiting kinase): 3.6% of control activity at 10uM
- NEK7 (NIMA related kinase 7): 14.0% of control activity at 10uM
- INSRR (insulin receptor related receptor): 0.4% of control activity at 10uM
- STK33 (serine/threonine kinase 33): 7.0% of control activity at 10uM
- TAOK3 (TAO kinase 3): 3.6% of control activity at 10uM
- CLK2 (CDC like kinase 2): 3.7% of control activity at 10uM
- PHKG2 (phosphorylase kinase catalytic subunit gamma 2): 11.0% of control activity at 10uM

Compound: KIN001-127
